# MECOM (MDS1 and EVI1 complex locus)

Organism: Homo sapiens
Source: ChEA3 tissue library, circulatory
Content: genes co-expressed with the factor in samples of this tissue

Co-expressed genes (300):
SNRK, CDYL2, PRKCH, DOCK4, FNBP1L, FRMD4B, ST6GALNAC3, THSD7A, SHE, PTK2, ZNF792, ITPR2, STX6, TEK, DOCK9, IPO11, AGPAT5, CD93, PTPRB, GLCE, UVRAG, EFNB2, SPTLC2, SHROOM4, BMP6,
ARHGEF28, EXOC6, ITPRID2, RNF144B, TAL1, ZNF702P, PLD1, PREX2, PECAM1, ZDHHC13, PTPRE, FLNB, FAM124B, BMX, RASSF2, PHF6, GRAMD1C, FAR2, CDC42BPA, PPP1R16B, KLHL4, MMRN2, TNPO1, EOGT, RPS6KA3,
F11R, CADPS2, ZNF521, ACVRL1, CCNJ, DENND11, PLEKHA8, CALCRL, NCOA4, SWAP70, CDK17, FZD4, UTRN, RHOBTB1, CDCA7L, ATF6, TIE1, CERK, GPR161, RGS3, SNAP23, CTNNB1, CTNND1, CARD8, CYRIA,
WASHC4, MYO5A, HTR1B, RANBP6, LSM11, UHRF2, PRKX, GARRE1, YPEL2, GFOD2, LRIG3, INTS8, SMARCAD1, LRRC8C, PPP1R3B, THBS1, KDM1A, CLCN4, ARHGAP31, ARPP19, ERG, FGD5, MGAT4A, EHD4, HIP1R,
MAT2B, RHOB, SASH1, AFAP1L1, L3MBTL3, KIAA1671, NOX4, ATXN7L3B, BCR, SLC16A1, MYCT1, KDM3B, BCL6B, ANO2, ZXDA, GIMAP6, USP31, CTNNA1, GDI2, TCF12, GABPB1, RAPGEF5, LRRC70, RELL1, FOCAD,
CCDC85A, ZBTB18, DDX6, TXNDC5, EPB41L5, ARRB1, SHROOM2, CDH5, RAB3D, ZSCAN16, PURG, KIF2A, PGM2L1, LY75-CD302, MMRN1, CRIM1, EPHA4, CASP10, BTBD7, EDN1, MAP3K3, FAT4, SLC35F2, WDR11, USP25,
DOCK1, UNC13B, JCAD, CDC50A, MTUS1, RP11-382A20.3, LIMS1, MOV10L1, FRMD5, CLEC14A, SNCAIP, PUM1, CNTNAP3B, USP22, KIF26A, PCGF3, EXOC2, PRXL2A, GALNT1, PALMD, CAV1, DUSP6, EPB41L3, AQR, PBRM1,
KIT, CNTNAP3, DLL4, CHST15, LUZP1, AC092835.2, S1PR1, N4BP3, KDR, USP48, INPP5D, MYO6, NOD1, CUBN, SNCA, CCNY, POGK, MDFI, SINHCAF, PRKACB, CASP6, TSPAN6, THSD1, EXOC5, MYO5C,
GRB10, MTMR12, RGS12, PLEKHG1, CCDC50, BACE2, NHSL2, IMPG2, PLXNA2, KIF13B, NSD1, TMCC3, RC3H2, KLHL13, ARHGAP29, PPP4R1, FMNL3, TGFBRAP1, CTBP2, TBC1D9, CNTNAP3P2, PCDH1, SPTBN2, ARHGAP18, IMPG1,
GIMAP2, WWC3, CHD7, RAPGEF2, MID2, SCN8A, NRG3, MYO1D, CDC42, TBC1D30, AC073109.2, LRATD2, ITPKB, SPECC1L, CTPS2, CGNL1, CCNG1, CAVIN2, NRAS, HHEX, POLR2B, GIPC2, BEND7, GIMAP8, TP53INP1,
ATP6V1A, DCUN1D3, STYK1, PDCL3P5, CAPZA2, IGF2BP3, CSNK1G1, HHIP, GTF3C3, PDE4B, ART4, TCF4, MERTK, ECSCR, ZNF286A, CCDC88C, MAML3, KLHL3, EPHB4, CLEC1A, BLOC1S5, CD109, ADGRG6, PHF14, ARFGEF3,
SACS, PUS7, ELMO1, PDS5A, JADE3, PPP2R2A, ZNF518B, GTF2I, BTBD10, CASP7, WSCD1, SH2B3, ZFTA, LPCAT2, ADGRL4, FRYL, ABL2, LAMA4, HYAL2, RBMX, EML1, HMG20A, CRK, FOXO1, PPM1F
